Organism: Caenorhabditis elegans
Source: Alliance of Genome Resources disease annotations
Evidence codes: IEA electronic annotation

Associated genes (2):
- eri-7 (Enhanced RNAI (RNA interference)): implicated via orthology, IEA based on HCS1 (Sce)
- Y106G6D.5 (Helicase ATP-binding domain-containing protein): implicated via orthology, IEA based on HCS1 (Sce), IGHMBP2 (Hsa), Ighmbp2 (Mmu)

Disease: autosomal recessive distal hereditary motor neuronopathy 1
A spinal muscular atrophy characterized by autosomal recessive inheritance of severe respiratory distress resulting from diaphragmatic paralysis that predominantly involves the upper limbs and distal muscles that has material basis in homozygous or compound heterozygous mutation in the IGHMBP2 gene on chromosome 11q13.
Identifier: DOID:0111064
Synonyms: autosomal recessive distal spinal muscular atrophy 1; autosomal recessive spinal muscular atrophy with respiratory distress; DHMN6; diaphragmatic spinal muscular atrophy; distal hereditary motor neuronopathy, autosomal recessive 1; distal hereditary motor neuronopathy, Harding type VI
Parent terms: is a autosomal recessive distal hereditary motor neuronopathy; is a newborn respiratory distress syndrome
